# AZD-2171

Organism: Homo sapiens
Source: DSigDB
Evidence: kinase inhibitor profiling, Kinome Scan panel

Targets (46):
- FLT4 (fms related receptor tyrosine kinase 4): Kd 4.3 nM
- MAP4K1 (mitogen-activated protein kinase kinase kinase kinase 1): Kd 920.0 nM
- TNIK (TRAF2 and NCK interacting kinase): Kd 810.0 nM
- FGFR4 (fibroblast growth factor receptor 4): Kd 860.0 nM
- STK10 (serine/threonine kinase 10): Kd 23.0 nM
- CSF1R (colony stimulating factor 1 receptor): Kd 13.0 nM
- TIE1 (tyrosine kinase with immunoglobulin like and EGF like domains 1): Kd 290.0 nM
- AXL (AXL receptor tyrosine kinase): Kd 490.0 nM
- ABL1 (ABL proto-oncogene 1, non-receptor tyrosine kinase): Kd 55.0 nM; Kd 20.0 nM; Kd 56.0 nM; Kd 65.0 nM
- EGFR (epidermal growth factor receptor): Kd 860.0 nM; Kd 120.0 nM; Kd 150.0 nM; Kd 840.0 nM
- FGFR3 (fibroblast growth factor receptor 3): Kd 35.0 nM; Kd 23.0 nM
- KIT (KIT proto-oncogene, receptor tyrosine kinase): Kd 390.0 nM; Kd 0.54 nM; Kd 98.0 nM; Kd 0.27 nM
- SRC (SRC proto-oncogene, non-receptor tyrosine kinase): Kd 81.0 nM
- PDGFRA (platelet derived growth factor receptor alpha): Kd 0.41 nM
- MINK1 (misshapen like kinase 1): Kd 540.0 nM
- MET (MET proto-oncogene, receptor tyrosine kinase): Kd 560.0 nM; Kd 580.0 nM; Kd 370.0 nM
- MAP3K19 (mitogen-activated protein kinase kinase kinase 19): Kd 250.0 nM
- RET (ret proto-oncogene): Kd 6.1 nM; Kd 7.5 nM
- STK35 (serine/threonine kinase 35): Kd 5.4 nM
- SLK (STE20 like kinase): Kd 22.0 nM
- HCK (HCK proto-oncogene, Src family tyrosine kinase): Kd 590.0 nM
- PDGFRB (platelet derived growth factor receptor beta): Kd 0.32 nM
- PTK6 (protein tyrosine kinase 6): Kd 560.0 nM
- YES1 (YES proto-oncogene 1, Src family tyrosine kinase): Kd 260.0 nM
- RIPK2 (receptor interacting serine/threonine kinase 2): Kd 98.0 nM
- ERBB3 (erb-b2 receptor tyrosine kinase 3): Kd 180.0 nM
- FRK (fyn related Src family tyrosine kinase): Kd 720.0 nM
- TEK (TEK receptor tyrosine kinase): Kd 140.0 nM
- FGFR1 (fibroblast growth factor receptor 1): Kd 53.0 nM
- DDR1 (discoidin domain receptor tyrosine kinase 1): Kd 1.7 nM
- LYN (LYN proto-oncogene, Src family tyrosine kinase): Kd 270.0 nM
- FGFR2 (fibroblast growth factor receptor 2): Kd 35.0 nM
- LCK (LCK proto-oncogene, Src family tyrosine kinase): Kd 67.0 nM
- FLT1 (fms related receptor tyrosine kinase 1): Kd 0.74 nM
- MAP4K5 (mitogen-activated protein kinase kinase kinase kinase 5): Kd 100.0 nM
- DDR2 (discoidin domain receptor tyrosine kinase 2): Kd 48.0 nM
- MAP4K2 (mitogen-activated protein kinase kinase kinase kinase 2): Kd 540.0 nM
- ERN1 (endoplasmic reticulum to nucleus signaling 1): Kd 510.0 nM
- BLK (BLK proto-oncogene, Src family tyrosine kinase): Kd 120.0 nM
- ABL2 (ABL proto-oncogene 2, non-receptor tyrosine kinase): Kd 730.0 nM
- STK33 (serine/threonine kinase 33): Kd 540.0 nM
- EPHB6 (EPH receptor B6): Kd 220.0 nM
- KDR (kinase insert domain receptor): Kd 1.1 nM
- EPHA7 (EPH receptor A7): Kd 620.0 nM
- TYRO3 (TYRO3 protein tyrosine kinase): Kd 830.0 nM
- EPHA6 (EPH receptor A6): Kd 36.0 nM
